GO term: RNA endonuclease activity producing 5'-phosphomonoesters, hydrolytic mechanism
Species: Schizosaccharomyces pombe
Database: Gene Ontology annotations
Description: Catalysis of the hydrolysis of ester linkages within ribonucleic acids by creating internal breaks to yield 5'-phosphomonoesters.
Identifier: GO:0016891
Synonyms: endoribonuclease activity, producing 5'-phosphomonoesters
Parent terms: is a RNA endonuclease activity; is a hydrolase activity, acting on ester bonds
Child terms with annotated genes: RNA-DNA hybrid ribonuclease activity (4); ribonuclease III activity (4); ribonuclease P activity (9); RNA lariat debranching enzyme activity (1); 3'-tRNA processing endoribonuclease activity (2); endoribonuclease activity, cleaving siRNA-paired mRNA (1); phosphodiesterase decapping endonuclease activity (1)
Aspect: molecular function
Evidence codes: IBA biological aspect of ancestor; IDA direct assay; IEA electronic annotation; NAS non-traceable author statement

Genes annotated directly (3):
- dcr1 (dicer): enables, IEA
- ago1 (argonaute): enables, IDA PMID:24095277
- SPOM_SPAC1F12.06C (DNA repair endonuclease): enables, IBA

Complexes and other annotated entities (2):
- RITS transcriptional silencing complex: enables, NAS PMID:14704433
- Nucleolar exosome complex: enables, NAS PMID:29906447

Further genes annotated to more specific terms (20):
- pop4 (Rnase P/MRP subunit)
- trz2 (3'-tRNA-processing endonuclease Trz2)
- rnh1 (ribonuclease H Rnh1)
- pac1 (double-strand-specific ribonuclease Pac1)
- pop100 (Rnase P/MRP subunit)
- dbr1 (RNA lariat debranching enzyme Dbr1)
- rpp40 (Rnase P subunit)
- rnh202 (ribonuclease H2 complex subunit)
- rnh203 (ribonuclease H2 complex subunit)
- mrpl3 (mitochondrial 54S ribosomal protein mL44)
- din1 (RNA NAD-cap (NAD-forming) hydrolase/RNA pyrophosphohydrolase Din1)
- pop8 (RNase P and RNase MRP subunit Pop8)
- rpp1 (RNA-binding RNA processing protein Rpp1)
- pop7 (Rnase P/MRP subunit Pop7)
- pop23 (Rnase P/MRP subunit)
- mrpl15 (mitochondrial 54S ribosomal protein mL57)
- rpr2 (RNase P subunit Rpr2)
- trz1 (3' tRNA-processing endonuclease tRNAse Z L2 Trz1)
- pop5 (Rnase P/MRP subunit Pop5)
- rnh201 (ribonuclease H2 complex subunit Rnh201)
